Organism: Homo sapiens
Source: Enrichr library Rummagene transcription factors
Set type: gene sets mined from supplementary tables of open-access papers
Resource: https://rummagene.com/

Genes (182):
ACAT1, ACVR1, ADAMTS1, ADAP1, ADGRE1, AGMO, AICDA, AKR1E2, ALDH3B1, ALG9, ANKDD1A, ANKMY2, ANO1, API5, ARAP2, ARFGAP2, ARL13B, ASGR1, ATP10D, ATP2B3, BCAR3, BPTF, BRD7, BRSK2, BSCL2,
CAPN1, CATSPERT, CBS, CCDC15, CCL20, CDCP2, CENPN, CFAP74, CFHR3, CFHR4, CHIT1, CLEC1A, CLPS, COL16A1, COL18A1, COL5A1, COPS6, COX11, COX6B1, CREB3L1, CRYM, DAPK1, DLEC1, DLG4, DNTTIP2,
DOCK1, DRC12, DSC1, DSTYK, DYNC2LI1, EDAR, EEF2, EIF2AK4, ELF2, ERICH6B, FAM177A1, FBN1, FBXW10, FBXW10B, FRMD4A, FSIP2, FTSJ3, FXYD3, GLOD4, GLRX5, GNB3, GPD2, GSR, GUSB, HAUS6,
HSPA8, IMPG1, ISCU, ITPKB, JMY, KCNG4, KDM2B, KIF13A, KIF19, KLHL3, KRTAP17-1, LAP3, LGI1, LRRC14B, LURAP1L, MAP7, MEFV, MMUT, MPRIP, MRPL13, MT1X, MT2A, MUC16, MYBPC1, MYH7B,
MYO1F, MYO7A, NAALAD2, NAGPA, NCAM1, NCKAP5L, NFIC, NOSTRIN, NR2E1, NRP2, PABPC1, PABPC3, PDLIM5, PFDN4, PITRM1, PKHD1L1, POLRMT, POU5F1, POU5F1B, PPP1R21, PROC, PRPF19, PSAP, PSMD3, PTCHD3,
PTGES3L, PTPRM, PUM3, PVR, RASSF10, RELL1, RFXANK, RO60, RWDD4, SCFD1, SCN4A, SELENON, SERINC2, SEZ6L, SFRP1, SHC3, SLC13A2, SLC24A1, SLC29A4, SLC5A11, SLC8A2, SMAD5, SMAP2, SPATA31D3, SSH2,
SSR1, ST8SIA1, SYNPO2, TALDO1, TAX1BP1, TENM1, TERF2IP, THOC6, THSD7B, TICAM1, TLE3, TMPRSS4, TNFAIP1, TNN, TPK1, TRIM14, TRIO, TTYH2, TUBGCP3, UBA6, UBE2D1, ULK4, UNC5C, USF1, VMAC,
VPS9D1, XKR4, XPO7, ZIC2, ZMAT4, ZNF618, ZYX

Set: PMC10011543-41419 2023 5707 MOESM4 ESM.xlsx-genes With Unique InDel-F5-Thygro-r CIC-1n H-R CIC-2n H-R CIC
Study: PMC10011543
